(-)-Epigallocatechin gallate
Homo sapiens, DSigDB

Evidence: ChEMBL activity

Targets (12):
- DYRK1A (dual specificity tyrosine phosphorylation regulated kinase 1A)
- POLB (DNA polymerase beta): Potency 446.7 nM
- KDM4E (lysine demethylase 4E): Potency 8912.5 nM
- ALB (albumin)
- BAZ2B (bromodomain adjacent to zinc finger domain 2B): Potency 8912.5 nM
- ERBB2 (erb-b2 receptor tyrosine kinase 2)
- MET (MET proto-oncogene, receptor tyrosine kinase)
- BACE1 (beta-secretase 1)
- EHMT2 (euchromatic histone lysine methyltransferase 2): Potency 1778.3 nM
- APEX1 (apurinic/apyrimidinic endodeoxyribonuclease 1): Potency 891.3 nM
- MAPT (microtubule associated protein tau): Potency 12589.3 nM; Potency 14125.4 nM
- RECQL (RecQ like helicase): Potency 3162.3 nM
